# echinocystic acid

Organism: Homo sapiens
Source: Harmonizome dataset CTD Gene-Chemical Interactions
Set type: chemical
Association: gene-chemical associations by manual literature curation
Measurement: association by literature curation

A triterpenoid that has formula C30H48O4. (Chemical Entities of Biological Interest Ontology, CHEBI_4747)

Genes (8):
- CASP8 (caspase 8)
- BAX (BCL2 associated X, apoptosis regulator)
- CYCS (cytochrome c, somatic)
- BID (BH3 interacting domain death agonist)
- DIABLO (diablo IAP-binding mitochondrial protein)
- XIAP (X-linked inhibitor of apoptosis)
- CASP9 (caspase 9)
- CASP3 (caspase 3)

Link: http://ctdbase.org/detail.go?type=chem&acc=C022999
